cAMP metabolic process
Homo sapiens, Harmonizome dataset GO Biological Process Annotations 2025

The chemical reactions and pathways involving the nucleotide cAMP (cyclic AMP, adenosine 3',5'-cyclophosphate). (Gene Ontology, GO_0046058)

Link: http://amigo.geneontology.org/amigo/term/GO:0046058
Set type: biological process
Association: gene-biological process associations from curated gene annotations
Measurement: association by literature curation

Genes (13):
ADCY1, ADCY10, ADCY2, ADCY4, ADCY5, ADCY6, ADCY7, ADCY8, ADCY9, EPHA2, PDE4A, PTHLH, PTRH2
